# protein folding in endoplasmic reticulum

Organism: Homo sapiens
Source: Harmonizome dataset GO Biological Process Annotations 2015
Set type: biological process

A protein folding process that takes place in the endoplasmic reticulum (ER). Secreted, plasma membrane and organelle proteins are folded in the ER, assisted by chaperones and foldases (protein disulphide isomerases), and additional factors required for optimal folding (ATP, Ca2+ and an oxidizing environment to allow disulfide bond formation). (Gene Ontology, GO_0034975)

Genes (9):
- CALR (calreticulin)
- VAPA (VAMP associated protein A)
- HSP90B1 (heat shock protein 90 beta family member 1)
- DNAJC10 (DnaJ heat shock protein family (Hsp40) member C10)
- PDIA3 (protein disulfide isomerase family A member 3)
- PDIA2 (protein disulfide isomerase family A member 2)
- CANX (calnexin)
- HSPA5 (heat shock protein family A (Hsp70) member 5)
- EMC3 (ER membrane protein complex subunit 3)

Link: http://amigo.geneontology.org/amigo/term/GO:0034975
